Structure: ABalpppppp
Species: Caenorhabditis elegans
Database: WormBase anatomy annotations
Description: embryonic cell
Identifier: WBbt:0006396
Parent terms: is a embryonic cell

Genes expressed here (4):
- egl-18 (Putative transcription factor egl-18): WBPaper00004833
- hcp-3 (Histone H3-like centromeric protein hcp-3): enriched, WBPaper00061340 | uncertain, WBPaper00005281
- nhr-2 (Nuclear hormone receptor family member nhr-2): uncertain, WBPaper00002779
- elt-6 (Transcription factor elt-6): WBPaper00004833

Genes expressed here: WBPaper00040986 (7):
cdc-5L ceh-41 die-1 R144.3 saeg-2 swsn-7 zip-8

Genes expressed here: enriched, WBPaper00061340 (297):
mes-4, K01A6.5, F29G9.7, M03B6.4, T28C6.10, rsa-2, rep-1, fbxb-67, B0391.14, F48E3.6, fbxb-103, pig-1, fbxb-35, ctf-8, wapl-1, C08F1.6, set-1, igcm-3, sptf-1, fbxb-15, chaf-2, fbxb-65, fbxb-100, tba-2, rpa-2,
tim-1, fbxc-50, Y75B8A.18, mix-1, lron-11, Y71F9AL.6, F54D5.9, Y27F2A.8, F53C3.11, tsp-9, Y46H3C.5, unc-85, F14B6.3, sas-5, atz-1, C41D11.9, fbxb-102, swsn-9, rfc-3, K10D2.5, cht-1, plk-1, acs-4, attf-2, clsp-1,
set-21, enee-1, ncam-1, ctf-4, R04F11.3, rol-8, pcn-1, fbxc-36, Y94H6A.3, fbxb-8, ztf-11, fbxb-45, cdt-1, his-24, ces-2, C06E7.4, kle-2, cdk-2, fbxb-56, inx-3, C50F4.6, fbxb-66, Y71F9AL.7, spe-44, lin-53,
ify-1, fbxb-71, Y106G6H.16, ceh-36, fbxb-72, klp-19, rsa-1, sas-7, epg-8, W04A8.1, F39F10.4, aqp-6, F44E5.4, spdl-1, mcm-4, F54D5.5, T10F2.2, C03D6.9, C08F8.6, F33H2.3, ZK643.2, mcm-2, mom-5, T25E12.6, ced-8,
smo-1, F56D2.2, mcm-7, nsph-1.1, C24H12.2, fbxa-16, cdc-25.2, C03C10.5, hil-3, hphd-1, ncbp-2, C08F1.10, bub-1, fbxb-19, cec-8, mdf-2, isw-1, fbxb-37, orc-3, wee-1.3, ceh-45, F26F4.8, swsn-6, Y15E3A.5, fbxc-17,
Y45G5AM.7, hmg-1.1, erh-2, chaf-1, knl-2, fbxc-20, tost-1, scc-1, efl-1, cku-70, W08F4.13, pri-2, sws-1, cdk-1, hlh-14, mcm-3, fbxc-19, unc-61, adt-2, spe-15, tipn-1, lin-35, kvs-2, spd-2, Y69A2AR.28,
cdl-1, efn-4, C09G4.4, ceh-37, knl-3, C02B10.3, tyms-1, pola-1, gcna-1, mel-28, smrn-1, cav-1, lin-9, cyb-1, T19H12.2, T02G6.5, unk-1, ZK930.6, sdz-14, vab-8, his-72, bub-3, C06E1.1, pcmd-1, sto-1,
cye-1, brd-1, Y17G9B.2, fbxb-107, snrp-200, ani-1, cks-1, citk-2, Y51H7C.15, W04A8.3, aspm-1, rfc-2, pold-2, htz-1, toe-2, suf-1, H37A05.4, pole-1, baf-1, kbp-3, hcp-6, hcp-4, chk-1, fbxb-26, clec-12,
mcm-6, fbxa-103, F10C1.9, K02B12.2, csc-1, rpa-1, ska-3, duxl-1, C46C11.4, fbxb-10, F29G9.1, lelo-3, hil-2, hcp-2, Y40B10A.9, arrd-1, let-418, mis-12, lnp-1, F53H1.4, mcm-5, fzy-1, rad-50, rgs-11, pup-2,
sdz-4, gem-4, hsp-16.48, ceh-90, ZK470.2, skpt-1, rnr-1, hasp-1, fbxc-15, bmk-1, C50F2.2, orc-1, hlh-3, Y37E3.30, T01B10.5, pri-1, ins-2, T27F6.1, T04D1.2, tbb-4, fbxb-70, gmn-1, smc-4, smc-6, nhr-67,
mus-101, mex-3, F44E5.5, fbxc-29, her-1, cyb-3, fbxb-78, ceh-43, div-1, C52A10.3, cpg-18, pid-3, mdss-1, egl-44, F10E9.11, kbp-1, swsn-1, homt-1, vab-2, Y47G6A.31, fbxb-18, gmap-1, rnr-2, fbxl-2, lin-61,
unc-84, F22E5.20, T02C1.1, zen-4, C07D10.5, zyg-1, tofu-6, apc-1, T27F6.10, cutl-20, irx-1, zyg-9, Y59E9AL.36, Y4C6B.1, fbxc-25, top-2, K04G2.10, rif-1.1, zip-7, citk-1, cyd-1, lig-1
